PMC8425303-supplementary Figures Tables bbaa435.docx-5-Target CREB1 CREB1
Homo sapiens, Enrichr library Rummagene transcription factors

Study: PMC8425303
Set type: gene sets mined from supplementary tables of open-access papers
Resource: https://rummagene.com/

Genes (18):
ATF1, ATF2, ATF3, CREM, FOSB, FOSL1, JUN, JUNB, JUND, MITF, PBX1, PKNOX1, SP1, SP2, SP3, TFE3, TFEB, USF2
